ZNF485 human tf ARCHS4 coexpression
Homo sapiens, Enrichr library ARCHS4 TFs Coexp

Set type: genes whose expression correlates most with the named gene across public RNA-seq samples
Resource: http://amp.pharm.mssm.edu/archs4

Genes (299):
ABCB9, ABL2, AC000367.1, AC006509.7, AC007318.5, AC068724.1, AC090154.1, AC156455.2, ACER3, ACSM2A, ACTL10, ADAMTS16, ADCY9, AFMID, AHNAK2, AMD1P4, ANKLE1, ANKRD36BP2, ANKRD6, AP002962.1, ARHGAP15, ARHGAP24, ARHGEF26, ARID3A, ARRDC5,
ATG4D, ATP9B, AUNIP, BAGE2, BCDIN3D, BEND3P3, BLK, BUD13P1, C4BPB, CA9, CCDC144A, CCDC144BP, CCDC192, CD3G, CDC42, CDC42P6, CEP112, CEP43, CFAP74, CGA, CISD2, CLINT1, CLK4, CLMB, CNTNAP5,
COL25A1, COL4A6, COMMD4, COX7CP1, CPEB1, CPQ, CPS1, CRACR2B, CRTC3, CSF2RA, CSTPP1, CTD-2299E8.1, CTD-2313D3.1, CTD-3105H18.14, CYP4F11, DACT3, DIS3L, DYNC2I2, EEF1A1P6, EEF1A1P7, EFCAB10, EID3, EML2, ENPP7P8, EPPIN,
EPPK1, ESRRA, ETFB, EYA1, FADS3, FAM227A, FBF1, FBXL22, FBXO24, FBXW12, FEZF2, FLYWCH2, FOLR1, FRK, GANC, GAREM2, GCDH, GLYATL1B, GPC5, GSTT4, GUSBP5, H2AC7, H2BP1, H3C13, H3C4,
H3C8, H4C12, HDAC8, HEXD, HID1, HMG20B, HMGN1P14, HTN3, ID1, IGHEP2, IGLJ2, ILKAP, INTS10, ISCA1P1, ITPRID1, JHY, KAZALD1, KCNE4, KIAA0586, KIF26A, KLHL33, KRT18P5, KRT26, KRTAP5-11, KYNU,
LINC02210, LINC03040, LPIN3, LRFN4, LRMDA, LRTM1, LRWD1, LY6K, LYPD5, LYRM9, MAB21L3, MCM2, METTL21EP, METTL2A, MFSD12, MGAT4EP, MIX23, MIXL1, MPG, MRPL41, MT-CYB, MTATP6P2, MTATP8P1, MTCO1P2, MTCO1P22,
MTCO2P22, MTCYBP18, MTND4LP1, MTND4LP30, MTND4LP5, MTND4P24, MTND4P35, MTND6P3, MTND6P4, MYO1E, NAA38, NAV3, NEK8, NHP2, NISCH, NOG, NPR1, NR2F6, NT5M, OR4K5, OR7A5, OR7E94P, OR8B7P, OSBPL10, PACSIN3,
PCDHB1, PCNPP5, PDE10A, PDE3A, PDIA3P1, PFN1P1, PGBD2, PITX1, PIWIL3, PKP2, PLEKHD1, POPDC1, PPARA, PPIAP22, PPP1R26, PPP4R2, PRSS21, PTGIR, PTGR3, PTPRVP, RAD52, RARS2, RASIP1, RBM20, REXO1L1P,
RHEBL1, RIC8B, RNASEH2B, RNF122, RP11-1109M24.14, RP11-1113L8.6, RP11-113I24.1, RP11-153M7.3, RP11-156F23.2, RP11-343C2.9, RP11-344E13.1, RP11-350G24.2, RP11-371A22.1, RP11-402K9.1, RP11-428G5.7, RP11-435F17.1, RP11-453N18.1, RP11-461G12.2, RP11-514O12.4, RP11-809N8.5, RP11-848P1.9, RP11-887P2.3, RP11-93O17.2, RP13-198D9.4, RP13-685P2.7,
RP3-499B10.3, RP4-569D19.5, RPL13P12, RPL18AP8, RPL23AP2, RPL31P12, RPL41P2, RPL7P9, RPS3AP46, RPS4XP5, RPSAP23, RPSAP73, RSRP1, SC22CB-1E7.1, SDR42E2, SEPTIN14P8, SHISA9, SHOX, SIK1, SLC12A3, SLC23A3, SLC38A5, SLC7A5P2, SNAI3, SNX18P3,
SNX5, SPATA4, SPDYE6, SPTLC3, SRGAP2B, SSX1, STMN3, STUM, SUZ12P1, TAF5L, TBX4, TEDC1, TEKTIP1, TGIF2P1, THAP6, TIGD1, TMC1, TMEM116, TMEM117, TMEM161A, TMEM182, TMOD3, TMPRSS3, TMSB4XP2, TOR3A,
TPM4P1, TREML2, TRIM41, TRIM64B, TRPT1, TUBB4BP3, TYSND1, UBXN2A, UNC80, UPP2, USP27X, WDR41, WDR55, ZBED3, ZBTB45P2, ZBTB48, ZC2HC1C, ZFHX3, ZNF320, ZNF383, ZNF414, ZNF688, ZNF831, ZSCAN30
